GO term: immunoglobulin binding
Species: Mus musculus
Database: Gene Ontology annotations
Description: Binding to an immunoglobulin.
Identifier: GO:0019865
Parent terms: is a protein-containing complex binding
Child terms with annotated genes: polymeric immunoglobulin binding (2); IgM binding (11); IgA binding (3); IgE binding (5); IgG binding (11)
Aspect: molecular function
Evidence codes: IEA electronic annotation; ISO sequence orthology; ISS sequence or structural similarity

Genes annotated directly (3):
- Hrg (histidine-rich glycoprotein): enables, ISS; ISO
- Vwf (Von Willebrand factor): enables, ISS; ISO
- Ms4a1 (membrane-spanning 4-domains, subfamily A, member 1): enables, IEA; ISO

Genes annotated directly: enables, ISO (4):
Cd4 Fcgr2b Gria1 Gria2

Further genes annotated to more specific terms (25):
- C1qc (complement component 1, q subcomponent, C chain)
- Fcer2a (Fc receptor, IgE, low affinity II, alpha polypeptide)
- Fcer1a (Fc receptor, IgE, high affinity I, alpha polypeptide)
- C1qa (complement component 1, q subcomponent, alpha polypeptide)
- C1qb (complement component 1, q subcomponent, beta polypeptide)
- Fcer1g (Fc receptor, IgE, high affinity I, gamma polypeptide)
- Pirb (paired Ig-like receptor B)
- Lgals3 (lectin, galactose binding, soluble 3)
- Lilra6 (leukocyte immunoglobulin-like receptor, subfamily A (with TM domain), member 6)
- Cd300lg (CD300 molecule like family member G)
- Pira12 (paired-Ig-like receptor A12)
- Fcgrt (Fc fragment of IgG receptor and transporter)
- Ambp (alpha 1 microglobulin/bikunin precursor)
- Jchain (immunoglobulin joining chain)
- Ms4a2 (membrane-spanning 4-domains, subfamily A, member 2)
- Fcgr1 (Fc receptor, IgG, high affinity I)
- Pigr (polymeric immunoglobulin receptor)
- Fcgr3 (Fc receptor, IgG, low affinity III)
- Umod (uromodulin)
- Sval2 (seminal vesicle antigen-like 2)
- Pip (prolactin induced protein)
- Fcamr (Fc receptor, IgA, IgM, high affinity)
- Pira13 (paired-Ig-like receptor A13)
- Fcmr (Fc fragment of IgM receptor)
- Pira2 (paired-Ig-like receptor A2)
